# abnormal jejunum morphology

Organism: Rattus norvegicus
Source: Rat Genome Database, Mammalian Phenotype annotations

any structural anomaly of the portion of the small intestine that extends from the duodenum to the ileum

Genes whose perturbation gives this phenotype (1):
- Themis (thymocyte selection associated): PMID:22275874

Identifier: MP:0004002
Parent terms: is a abnormal small intestine morphology
